Relations of Homo sapiens TIMP3 in MSigDB transcription factor motif sets, through Pathway Commons

TIMP3 has its expression controlled by CEBPD; MAX; MYC; NF1; PAX5; RREB1; SP1; SRF; VDR; ZIC2; ZIC3.